Organism: Bos taurus
Source: Gene Ontology annotations
Aspect: biological process
Evidence codes: IEA electronic annotation

Genes annotated directly (1):
- FXR1 (FMR1 autosomal homolog 1): involved in, IEA

Further genes annotated to more specific terms (44):
TRAF3IP2, ELAVL4, ADARB2, QKI, TENT4B, MEIOC, AXIN2, DHX9, THRAP3, ANGEL2, TARDBP, TRAF2, IKBKE, VIP, LARP1, IGF2BP3, PRRC2A, PABPC1, YBX1, ZC3H14, NOCT, NICOL1, IGF2BP1, HNRNPD, TENT5B,
NRDE2, E2F1, CSDE1, FAM76B, LRPPRC, METTL14, CRYZ, ZFP36, RBM47, TENT5C, TENT4A, DND1, TENT5D, SYNCRIP, TIRAP, TRAF5, HNRNPAB, DHX34, ELAVL1

GO term: negative regulation of mRNA catabolic process
Any process that stops, prevents or reduces the frequency, rate or extent of mRNA catabolic process.
Identifier: GO:1902373
Synonyms: down regulation of mRNA breakdown; down regulation of mRNA catabolic process; down regulation of mRNA catabolism; down regulation of mRNA degradation; down-regulation of mRNA breakdown; down-regulation of mRNA catabolic process
Parent terms: is a positive regulation of gene expression; is a regulation of mRNA catabolic process; is a negative regulation of RNA catabolic process; is a negative regulation of mRNA metabolic process
Regulates: negatively regulates mRNA catabolic process
Child terms with annotated genes: mRNA stabilization (39); negative regulation of nuclear-transcribed mRNA catabolic process, deadenylation-dependent decay (7); negative regulation of mitochondrial mRNA catabolic process (1); negative regulation of nuclear-transcribed mRNA catabolic process, nonsense-mediated decay (3)
